# ENTPD1-AS1

Organism: Homo sapiens
Source: Enrichr library lncHUB lncRNA Co-Expression
Set type: genes whose expression correlates most with the named gene across public RNA-seq samples
Resource: https://amp.pharm.mssm.edu/lnchub/

Genes (100):
AFF1 AGO3 AKAP13 ANKAR ANKHD1 ANKRD12 APLP2 ARID1B ARID4A ATM ATP13A4 ATRX BAZ2B BDP1 BIRC6 BLTP1 BMAL1 BOD1L1 C11orf65 CARF CC2D2B CENPC CHD2 CHD9 CPLANE1
CREBRF DAPK2 DENND4A DNAJB14 DOCK9 EFCAB13 ENTPD1 ERCC6L2 EXOC6 FABP12 FRMD3 GTF2A1 HERC1 HHEX HOOK3 INO80D ITGA9 ITSN2 JMJD1C KCNJ16 KIF27 KMT2A KMT2C LCA5 LONRF2
LPCAT2 MACF1 MAP3K1 MAP3K2 MED13 MLLT10 N4BP2L2 NFAT5 NKTR NOD1 PCNX1 PDE5A PHC3 PIAS1 PIKFYVE PLPP3 POLK RASA1 RC3H1 SCAPER SETX SHPRH SHROOM4 SMG1 SNX1
SNX5 SON SPDYE1 SPDYE16 SPDYE5 SPG11 SPRING1 SREK1 ST6GAL2 TCERG1L TCTN3 TENT2 TET2 TG TNRC6B TSHR TSSK4 USP34 VPS13C VSTM4 ZMYM6 ZNF154 ZNF430 ZNF431 ZNF81
